Organism: Gallus gallus
Source: Gene Ontology annotations
Aspect: biological process
Evidence codes: IEA electronic annotation

Genes annotated directly (1):
- GPLD1 (glycosylphosphatidylinositol specific phospholipase D1): involved in, IEA

GO term: cellular response to triglyceride
Any process that results in a change in state or activity of a cell (in terms of movement, secretion, enzyme production, gene expression, etc.) as a result of a triglyceride stimulus.
Identifier: GO:0071401
Synonyms: cellular response to triacylglyceride; cellular response to triacylglycerol
Parent terms: is a response to triglyceride; is a cellular response to lipid; is a cellular response to oxygen-containing compound
